# superficial inguinal lymph node

Organism: Homo sapiens
Source: Harmonizome dataset TISSUES Text-mining Tissue Protein Expression Evidence Scores
Set type: tissue
Association: protein-tissue associations from automated text-mining of biomedical literature
Measurement: association by text-mining

A group of 12-20 lymph nodes that lie in the subcutaneous tissue below the inguinal ligament and along the terminal part of the great saphenous vein; they drain the skin and subcutaneous tissue of the lower abdominal wall, perineum, buttocks, external genitalia, and lower limbs. (BRENDA Tissue and Enzyme Source Ontology, BTO_0004549)

Genes (12):
AKAP17A, ANKRD11, IL2RG, MCM8, S100A9, RAG2, PDGFB, SMUG1, F8, HBA1, HBA2, LYZ
